CABP2 (Homo sapiens): relations recorded in curated interaction databases

CABP2 interacts with ABHD18 (BioGRID) [PMID 33961781]; ACOT9 (BioGRID) [PMID 33961781]; ADGRF5 (IntAct/BioGRID) [PMID 32296183]; ANKRD29 (IntAct/BioGRID) [PMID 32296183]; ASB1 (BioGRID) [PMID 33961781]; AVPI1 (IntAct/BioGRID) [PMID 32296183]; C22orf39 (IntAct/BioGRID) [PMID 32296183]; CAMK2G (HPRD) [PMID 10625670]; CARD9 (IntAct/BioGRID) [PMID 32296183]; CCDC33 (BioGRID) [PMID 32296183]; CIMIP1 (IntAct/BioGRID) [PMID 32296183]; COA6 (IntAct/BioGRID) [PMID 32296183]; DCAF10 (BioGRID) [PMID 33961781]; DCAF6 (BioGRID) [PMID 33961781, 36688959]; DPEP2NB (IntAct/BioGRID) [PMID 32296183]; EFHC2 (IntAct/BioGRID) [PMID 32296183]; FAM162A (BioGRID) [PMID 33961781]; FBXW5 (BioGRID) [PMID 33961781]; GALC (BioGRID) [PMID 33961781]; GOLGA6L9 (IntAct/BioGRID) [PMID 32296183]; HOOK2 (IntAct/BioGRID) [PMID 32296183]; HOXD12 (IntAct/BioGRID) [PMID 32296183]; ITPR1 (BioGRID) [PMID 33961781]; ITPR2 (BioGRID) [PMID 33961781]; ITPR3 (BioGRID) [PMID 33961781].
CABP2 interacts with MXRA8 (IntAct/BioGRID) [PMID 32296183]; NDUFAF3 (IntAct/BioGRID) [PMID 32296183]; NME4 (IntAct/BioGRID) [PMID 32296183]; NMT1 (BioGRID/HPRD) [PMID 10625670]; NOP10 (IntAct/BioGRID) [PMID 32296183]; NUDT16L1 (IntAct/BioGRID) [PMID 32296183]; PBK (BioGRID) [PMID 33961781]; PPM1A (BioGRID) [PMID 33961781]; PPP3R1 (BioGRID/HPRD) [PMID 11108966]; PRR20A (BioGRID) [PMID 32296183]; PRR20B (BioGRID) [PMID 32296183]; PRR20C (BioGRID) [PMID 32296183]; PRR20D (IntAct/BioGRID) [PMID 32296183]; PRR20E (BioGRID) [PMID 32296183]; RD3 (IntAct/BioGRID) [PMID 32296183]; SCCPDH (BioGRID) [PMID 33961781]; SELENON (BioGRID) [PMID 33961781]; SIX4 (BioGRID) [PMID 33961781]; SNAI2 (IntAct/BioGRID) [PMID 32296183]; SPATC1L (IntAct/BioGRID) [PMID 32296183]; SPMIP6 (IntAct/BioGRID) [PMID 32296183]; TEKT5 (IntAct/BioGRID) [PMID 32296183]; THAP6 (IntAct/BioGRID) [PMID 32296183]; TLE5 (IntAct/BioGRID) [PMID 32296183]; TNNI1 (IntAct/BioGRID) [PMID 32296183].
CABP2 interacts with TRIM35 (IntAct/BioGRID) [PMID 32296183]; UNKL (IntAct/BioGRID) [PMID 32296183]; USP6 (BioGRID) [PMID 32296183]; VAC14 (BioGRID) [PMID 33961781]; VXN (IntAct/BioGRID) [PMID 32296183]; YPEL3 (BioGRID) [PMID 32296183]; ZNF140 (IntAct/BioGRID) [PMID 32296183]; ZNF57 (IntAct/BioGRID) [PMID 32296183]; ZNF774 (IntAct/BioGRID) [PMID 32296183]; ZNF785 (IntAct/BioGRID) [PMID 32296183].